Caroli disease
Homo sapiens, Enrichr library Rare Diseases GeneRIF Gene Lists

Set type: genes associated with a disease
Resource: https://www.ncbi.nlm.nih.gov/gene/about-generif

Genes (14):
APOE, APP, GFAP, GLIS2, HLA-DRB1, IGF2BP3, INVS, MAPT, NLRP12, NOTCH2, PKHD1, TLR9, TNFRSF1A, WDR19
